Organism: Mus musculus
Source: Alliance of Genome Resources curated wild-type expression
Aspect: anatomical structure

Genes expressed here (39):
- Sowaha (sosondowah ankyrin repeat domain family member A): (TS22, RNA in situ) PMID:18799682; (TS20, RNA in situ) PMID:18799682
- Lhx6 (LIM homeobox protein 6): (TS20, RNA in situ) PMID:14643017; (TS22, RNA in situ) PMID:20436929; 1 more
- Lmo3 (LIM domain only 3): (TS23, RNA in situ) PMID:19030180
- Six3 (sine oculis-related homeobox 3): (TS23, RNA in situ) PMID:19030180
- Pbx3 (pre B cell leukemia homeobox 3): (TS23, RNA in situ) PMID:19030180
- Zfp503 (zinc finger protein 503): (TS22, immunohistochemistry) PMID:20735826; (TS20, immunohistochemistry) PMID:23684982; 1 more
- Rapgef5 (Rap guanine nucleotide exchange factor (GEF) 5): (TS20, RNA in situ) PMID:14643017; (TS22, RNA in situ) PMID:20436929
- Sox4 (SRY (sex determining region Y)-box 4): (TS23, RNA in situ) PMID:19030180
- Tshz2 (teashirt zinc finger family member 2): (TS23, RNA in situ) PMID:19030180
- Btbd9 (BTB domain containing 9): (TS20, RNA in situ) PMID:24642863
- Isl1 (ISL1 transcription factor, LIM/homeodomain): (TS23, RNA in situ) PMID:19030180; (TS24, immunohistochemistry) PMID:23684982
- Mef2c (myocyte enhancer factor 2C): (TS23, RNA in situ) PMID:19030180
- Ptprd (protein tyrosine phosphatase receptor type D): (TS20, RNA in situ) PMID:24642863
- Ikzf1 (IKAROS family zinc finger 1): (TS23, RNA in situ) PMID:19030180; (TS22, RNA in situ) PMID:18799682
- Bcl11b (B cell leukemia/lymphoma 11B): (TS23, RNA in situ) PMID:19030180
- Foxp1 (forkhead box P1): (TS23, RNA in situ) PMID:19030180
- Sema3f (sema domain, immunoglobulin domain (Ig), short basic domain, secreted, (semaphorin) 3F): (TS20, RNA in situ) PMID:18434520
- Rxrg (retinoid X receptor gamma): (TS23, RNA in situ) PMID:19030180
- Egr3 (early growth response 3): (TS23, RNA in situ) PMID:19030180
- Arx (aristaless related homeobox): (TS23, RNA in situ) PMID:19030180
- Map2k5 (mitogen-activated protein kinase kinase 5): (TS20, RNA in situ) PMID:24642863
- Bcl11a (BCL11 transcription factor A): (TS23, RNA in situ) PMID:19030180
- Zfhx3 (zinc finger homeobox 3): (TS23, RNA in situ) PMID:19030180
- Ebf1 (early B cell factor 1): (TS21, RNA in situ) PMID:9389446; (TS20, RNA in situ) PMID:9389446; 1 more
- Lmo4 (LIM domain only 4): (TS23, RNA in situ) PMID:19030180
- Meis2 (Meis homeobox 2): (TS23, RNA in situ) PMID:19030180
- Gucy1b1 (guanylate cyclase 1, soluble, beta 1): (TS21, RNA in situ) PMID:24155296; (TS23, RNA in situ) PMID:24155296
- Rarb (retinoic acid receptor, beta): (TS23, RNA in situ) PMID:19030180
- Dlx5 (distal-less homeobox 5): (TS23, RNA in situ) PMID:19030180
- Pcsk1n (proprotein convertase subtilisin/kexin type 1 inhibitor): (TS20, RNA in situ) PMID:35175194
- Zfp521 (zinc finger protein 521): (TS23, RNA in situ) PMID:19030180
- Foxp4 (forkhead box P4): (TS23, RNA in situ) PMID:19030180
- Pax6 (paired box 6): (TS20, immunohistochemistry) PMID:14627641
- Tle4 (transducin-like enhancer of split 4): (TS22, RNA in situ) PMID:20735826; (TS23, RNA in situ) PMID:19030180
- Foxp2 (forkhead box P2): (TS23, RNA in situ) PMID:19030180
- Tubb3 (tubulin, beta 3 class III): (TS20, immunohistochemistry) PMID:23684982; (TS22, immunohistochemistry) PMID:20735826
- Sox1 (SRY (sex determining region Y)-box 1): (TS23, RNA in situ) PMID:19030180
- Dlx1 (distal-less homeobox 1): (TS23, RNA in situ) PMID:19030180
- Tle1 (transducin-like enhancer of split 1): (TS22, RNA in situ) PMID:20735826

Structure: lateral ganglionic eminence mantle zone
Identifier: EMAPA:38303
Parent terms: is a ganglionic eminence mantle zone; part of lateral ganglionic eminence
